Adenocarcinoid tumor
Homo sapiens, Enrichr library Rare Diseases AutoRIF ARCHS4 Predictions

Set type: genes associated with a disease
Resource: https://amp.pharm.mssm.edu/geneshot/

Genes (200):
ARPP19, SLC9A2, HMGB3, ENTPD8, CMTM4, CAPN5, TOP2A, PRSS8, TMPO, DEPDC1, CSDE1, CBX5, NPM1, TSPAN8, ARHGAP11A, FUBP1, PRKDC, B3GNT3, ETF1, HNRNPC, B3GALT5, CDH17, RAD21, NAA50, QSER1,
NCAPG2, HNRNPA2B1, SRPK1, ASPM, ST6GALNAC1, CLDN7, CKAP5, JPT2, MYH14, DSG2, PRR15, FXYD3, GTF2I, RIF1, MYO5B, CKMT1A, PAICS, SP3, TM9SF3, EIF3A, SLC9A3, HEATR1, DHX9, TFF3, AP1M2,
PIK3C2A, TPX2, CD2AP, PPP1CC, TPR, NCAPG, ARFGEF2, NDC1, NXPE4, AZIN1, NUP155, CDS1, PRKCI, BUB1B, MIER3, AP1G1, WAPL, EIF4G2, CSE1L, SLC26A2, PPP4R3A, YES1, FANCI, SFPQ, CANX,
NUFIP2, POLA1, KLF5, PHGR1, TJP1, SYNCRIP, HSPA9, CLCA4, LYPD8, LRPPRC, EEIG2, LARP4, NUP205, KIF11, NUP153, MST1R, PTGES3, MISP, CD24, FUT3, CGN, UBR5, KRT20, PTBP3, GRHL2,
MUC13, GPA33, GALNT3, XPO1, MYO1D, TRIM37, ABCE1, RANBP2, BAIAP2L1, IPO7, SLC38A1, ZNF664, PLK4, SDCBP2, IPO5, MDN1, GMPS, NUP58, MAPK6, RCC2, TJP3, RBM12, PLS1, HSPD1, CCT6A,
EIF4B, RFC3, HSD11B2, SCNN1A, CTNND1, LMTK2, LGALS4, KIF14, MED13, DHX15, XPOT, CLRN3, DDX21, TCF20, WDHD1, LRBA, WASL, SERBP1, TRIM31, ARHGEF5, RRM1, KIF5B, F11R, CAND1, INCENP,
NUDT21, ZG16, PANK3, ESRP1, NSD1, EPCAM, SMARCA5, EPB41L4B, SRSF1, TOPBP1, EPRS1, KIF20B, CDX1, SP1, PRR15L, PPP6R3, SLC44A4, CLTC, YWHAZ, ENAH, POF1B, CNNM4, GUCY2C, HNRNPU, XRCC5,
G3BP2, RAB25, SMC4, SLC26A3, CCT5, CNOT1, G3BP1, FCGBP, ECT2, MLEC, TASOR2, FAM3D, CTNNB1, ZDHHC20, CAPRIN1, TMEM54, ST14, SLC12A2, U2SURP, HSPA8, NUCKS1, USP7, ELF3, SPAG5, MCM4
